Rhodococcus sp. (in: high G+C Gram-positive bacteria): curated Gene Ontology annotations
Source: UniProt-GOA
Evidence codes: EXP inferred from experiment; IDA direct assay

4-nitrophenol catabolic process (biological process, GO:0046196)
- nphR (Transcriptional activator NphR): involved in, IDA PMID:16233382
- nphA2 (NADH-dependent flavin reductase): involved in, IDA PMID:16233382
- nphA1 (4-nitrophenol 2-monooxygenase, oxygenase component): involved in, IDA PMID:16233382

L-phenylalanine catabolic process (biological process, GO:0006559)
- pdh (Phenylalanine dehydrogenase): involved in, IDA PMID:10924111

regulation of DNA-templated transcription (biological process, GO:0006355)
- nphR: involved in, IDA PMID:18805976

4-nitrophenol 2-monooxygenase activity (molecular function, GO:0018601)
- nphA1: enables, IDA PMID:18805976

FAD binding (molecular function, GO:0071949)
- nphA2: enables, IDA PMID:18805976

L-phenylalanine dehydrogenase (NAD+) activity (molecular function, GO:0050175)
- pdh: enables, IDA PMID:10924111; enables, EXP PMID:8206922

NAD binding (molecular function, GO:0051287)
- nphA2: enables, IDA PMID:18805976

flavin reductase (NADH) activity (molecular function, GO:0036382)
- nphA2: enables, IDA PMID:18805976

hydrolase activity, acting on carbon-carbon bonds, in ketonic substances (molecular function, GO:0016823)
- camK (6-oxocamphor hydrolase): enables, IDA PMID:11278926
